Organism: Homo sapiens
Source: MSigDB 2026.2.Hs, Human Phenotype Ontology

Members (9):
CHSY1 COL2A1 FGFR2 GDF5 GNAS HOXA13 NSDHL TWIST1 ZRSR2

Gene list: HP_ABNORMAL_3RD_FINGER_PHALANX_MORPHOLOGY
Abnormal 3rd finger phalanx morphology. Abnormality of the phalanges of the 3rd (middle) finger. [https://orcid.org/0000-0002-0736-9199]
Exact source: HP:0009316
